oxidoreductase activity, acting on the CH-CH group of donors, with a flavin as acceptor
Gallus gallus, Gene Ontology annotations

Catalysis of an oxidation-reduction (redox) reaction in which a CH-CH group acts as a hydrogen or electron donor and reduces a flavin.

Identifier: GO:0052890
Parent terms: is a oxidoreductase activity, acting on the CH-CH group of donors
Child terms with annotated genes: acyl-CoA dehydrogenase activity (13)
Aspect: molecular function
Evidence codes: IEA electronic annotation

Genes annotated directly (1):
- A0A8V0XAT8: enables, IEA

Further genes annotated to more specific terms (12):
A0A8V0Z9H7, ACAD11, ACAD8, ACAD9, ACADL, ACADS, ACADSB, GCDH, IVD, LOC121108947, LOC417013, LOC420562
